# immunodeficiency 96

Organism: Rattus norvegicus
Source: Rat Genome Database disease ontology annotations
Evidence codes: ISO sequence orthology

A primary immunodeficiency disease that is characterized by onset of recurrent, usually viral, respiratory infections in infancy or early childhood and that has material basis in homozygous or compound heterozygous mutation in the LIG1 gene on chromosome 19q13.

Genes annotated directly (1):
- Lig1 (DNA ligase 1): ISO from OMIM; ISO from ClinVar PMID:1581963

Identifier: DOID:0061066
Synonyms: IMD96
Parent terms: is a autosomal recessive disease; is a primary immunodeficiency disease
